Set: PMC7523182-Table 2.XLSX-Lipid Metabolism pathways-NR1H4 NR1H4
Species: Homo sapiens
Database: Enrichr library Rummagene transcription factors
Study: PMC7523182
Set type: gene sets mined from supplementary tables of open-access papers
Resource: https://rummagene.com/

Genes (24):
- ADH1A (alcohol dehydrogenase 1A (class I), alpha polypeptide)
- ADH1B (alcohol dehydrogenase 1B (class I), beta polypeptide)
- ADH1C (alcohol dehydrogenase 1C (class I), gamma polypeptide)
- ARSG (arylsulfatase G)
- ASAH1 (N-acylsphingosine amidohydrolase 1)
- B4GALT4 (beta-1,4-galactosyltransferase 4)
- CERS5 (ceramide synthase 5)
- CYP11B1 (cytochrome P450 family 11 subfamily B member 1)
- CYP11B2 (cytochrome P450 family 11 subfamily B member 2)
- CYP2J2 (cytochrome P450 family 2 subfamily J member 2)
- GK2 (glycerol kinase 2)
- IDH1 (isocitrate dehydrogenase (NADP(+)) 1)
- MBOAT1 (membrane bound glycerophospholipid O-acyltransferase 1)
- MMUT (methylmalonyl-CoA mutase)
- MVD (mevalonate diphosphate decarboxylase)
- PLA2G3 (phospholipase A2 group III)
- PLA2G5 (phospholipase A2 group V)
- PNLIP (pancreatic lipase)
- RXRA (retinoid X receptor alpha)
- SCAP (SREBF chaperone)
- SCD (stearoyl-CoA desaturase)
- SLC27A5 (solute carrier family 27 member 5)
- SMPD2 (sphingomyelin phosphodiesterase 2)
- STARD7 (StAR related lipid transfer domain containing 7)
